Organism: Aspergillus nidulans FGSC A4
Source: Gene Ontology annotations
Aspect: molecular function
Evidence codes: IEA electronic annotation; IMP mutant phenotype

Genes annotated directly (1):
- treB: enables, IMP PMID:10320571; IEA

Further genes annotated to more specific terms (1):
treA

GO term: trehalase activity
Catalysis of the hydrolysis of trehalose or a trehalose derivative.
Identifier: GO:0015927
Parent terms: is a hydrolase activity, hydrolyzing O-glycosyl compounds
Child terms with annotated genes: alpha,alpha-trehalase activity (2)
